prostate epithelial cord elongation
Homo sapiens, Gene Ontology annotations

The developmental growth process in which solid chords of prostate epithelium increase in length.

Identifier: GO:0060523
Parent terms: is a branch elongation of an epithelium; is a prostate gland morphogenetic growth; is a prostate gland epithelium morphogenesis; part of branching involved in prostate gland morphogenesis
Aspect: biological process
Evidence codes: ISS sequence or structural similarity

Genes annotated directly (1):
- FGFR2 (fibroblast growth factor receptor 2): involved in, ISS
